Organism: Homo sapiens
Source: miEAA, GO Annotations indirect mature

microRNAs (30):
hsa-miR-107, hsa-miR-1206, hsa-miR-1271-3p, hsa-miR-1298-5p, hsa-miR-27a-5p, hsa-miR-335-3p, hsa-miR-3529-3p, hsa-miR-3613-3p, hsa-miR-3658, hsa-miR-3671, hsa-miR-433-3p, hsa-miR-4438, hsa-miR-452-3p, hsa-miR-4704-3p, hsa-miR-5094, hsa-miR-550a-3-5p, hsa-miR-550a-5p, hsa-miR-5700, hsa-miR-5701, hsa-miR-587, hsa-miR-627-3p, hsa-miR-6499-3p, hsa-miR-6504-3p, hsa-miR-6507-5p, hsa-miR-6759-3p,
hsa-miR-6807-5p, hsa-miR-6853-3p, hsa-miR-6884-3p, hsa-miR-7151-3p, hsa-miR-7154-5p

microRNA set: membrane destabilizing activity (GO:0140912)
